Cell type: Cholinergic neurons, Brain
Species: Homo sapiens
Database: ScType database
Tissue: Brain

Expressed markers (3):
ACHE, CHAT, SLC18A3
